# Parkinson's disease 6

Organism: Mus musculus
Source: Alliance of Genome Resources disease annotations
Evidence codes: IEA electronic annotation; TAS traceable author statement

An early-onset Parkinson's disease that has material basis in mutations in the PINK1 gene on chromosome 1p36.12.

Associated genes (5):
- Mfn1 (mitofusin 1): implicated via orthology, IEA based on Marf (Dme)
- Prkn (parkin RBR E3 ubiquitin protein ligase): implicated via orthology, IEA based on park (Dme)
- Mfn2 (mitofusin 2): implicated via orthology, IEA based on Marf (Dme)
- Pink1 (PTEN induced putative kinase 1): implicated, TAS (Pink1<tm1Hbu>) PMID:21249202; TAS (Pink1<tm1.1Wrst>) PMID:22265660; TAS (Pink1<tm1Shn>) PMID:17563363; 1 more | implicated via orthology, IEA based on PINK1 (Hsa), Pink1 (Dme)
- Mtfp1 (mitochondrial fission process 1): marker via orthology, IEA based on MTFP1 (Hsa)

Identifier: DOID:0060369
Synonyms: autosomal recessive early-onset Parkinson's disease 6; autosomal recessive early-onset Parkinson disease 6; early-onset Parkinson disease 6; PARK6; Parkinson disease 6; PINK1-related parkinsonism
Parent terms: is a autosomal recessive disease; is a early-onset Parkinson's disease; is a digenic disease
